# Episcleritis

Organism: Homo sapiens
Source: DisGeNET, all sources
Class: Disease or Syndrome

Score 0.1 to 0.3 (5):
- DNASE1L3 (deoxyribonuclease 1L3)
- PSMB8 (proteasome 20S subunit beta 8)
- MBTPS2 (membrane bound transcription factor peptidase, site 2)
- SLC29A3 (solute carrier family 29 member 3)
- NLRP3 (NLR family pyrin domain containing 3)

Score below 0.1, mostly text-mined (4):
HLA-DRB1 INSRR DBR1 RBM45

UMLS: C0014583
